autosomal recessive nonsyndromic deafness 9
Mus musculus, Rat Genome Database disease ontology annotations

An autosomal recessive nonsyndromic deafness that is characterized by prelingual onset with usually severe to profound, stable hearing loss and has material basis in mutation in the OTOF gene on chromosome 2p23.

Identifier: DOID:0110535
Synonyms: AUDITORY NEUROPATHY SPECTRUM DISORDER; autosomal recessive deafness 9; AUTOSOMAL RECESSIVE NONSYNDROMIC HEARING LOSS 9; DFNB9; NEUROSENSORY NONSYNDROMIC RECESSIVE DEAFNESS 9; NRSD9
Parent terms: is a autosomal recessive nonsyndromic deafness; is a Auditory Neuropathy
Evidence codes: IAGP association of genotype and phenotype; ISO sequence orthology

Genes annotated directly (7):
- Coq8a (coenzyme Q8A): ISO from ClinVar PMID:24218524
- H1f4 (H1.4 linker histone, cluster member): ISO from ClinVar PMID:25081361
- mt-Tl1 (tRNA leucine 1, mitochondrial): ISO from ClinVar PMID:10799437
- Myo15a (myosin XVA): ISO from ClinVar PMID:25741868
- Otof (otoferlin): IAGP from MouseDO; IAGP PMID:22575033; ISO from CTD; 10 more
- Rai1 (retinoic acid induced 1): ISO from ClinVar PMID:25741868
- Slc17a8 (solute carrier family 17 (sodium-dependent inorganic phosphate cotransporter), member 8): ISO from ClinVar PMID:27068579

Genes annotated directly: ISO from ClinVar (4):
Cep135 Diaph1 Slc52a2 Tbc1d24
